Organism: Homo sapiens
Source: Enrichr library Orphanet Augmented 2021
Set type: genes associated with a disease
Resource: http://www.orphadata.org/

Genes (101):
- RICTOR (RPTOR independent companion of MTOR complex 2)
- FRK (fyn related Src family tyrosine kinase)
- SLK (STE20 like kinase)
- FNIP1 (folliculin interacting protein 1)
- MIPOL1 (mirror-image polydactyly 1)
- VPS13C (vacuolar protein sorting 13 homolog C)
- ZYG11B (zyg-11 family member B, cell cycle regulator)
- TBC1D32 (TBC1 domain family member 32)
- HOOK3 (hook microtubule tethering protein 3)
- DICER1 (dicer 1, ribonuclease III)
- EEA1 (early endosome antigen 1)
- EIF2AK2 (eukaryotic translation initiation factor 2 alpha kinase 2)
- USF3 (upstream transcription factor family member 3)
- LRIG2 (leucine rich repeats and immunoglobulin like domains 2)
- NF1 (neurofibromin 1)
- LTN1 (listerin E3 ubiquitin protein ligase 1)
- ZNF791 (zinc finger protein 791)
- MED13 (mediator complex subunit 13)
- ZNF780B (zinc finger protein 780B)
- RSF1 (remodeling and spacing factor 1)
- DENND4C (DENN domain containing 4C)
- CCDC186 (coiled-coil domain containing 186)
- RUFY2 (RUN and FYVE domain containing 2)
- BRD10 (bromodomain containing 10)
- RIF1 (replication timing regulatory factor 1)
- TOGARAM1 (TOG array regulator of axonemal microtubules 1)
- AKAP9 (A-kinase anchoring protein 9)
- ZNF292 (zinc finger protein 292)
- ZBTB37 (zinc finger and BTB domain containing 37)
- BDP1 (BDP1 general transcription factor IIIB subunit)
- MYO9A (myosin IXA)
- MGA (MAX dimerization protein MGA)
- LATS1 (large tumor suppressor kinase 1)
- MDM2 (MDM2 proto-oncogene)
- PHC3 (polyhomeotic homolog 3)
- BLTP1 (bridge-like lipid transfer protein family member 1)
- TAOK1 (TAO kinase 1)
- CLOCK (clock circadian regulator)
- NHLRC2 (NHL repeat containing 2)
- UBN2 (ubinuclein 2)
- USP34 (ubiquitin specific peptidase 34)
- BRWD1 (bromodomain and WD repeat domain containing 1)
- DNAJB14 (DnaJ heat shock protein family (Hsp40) member B14)
- PIK3C2A (phosphatidylinositol-4-phosphate 3-kinase catalytic subunit type 2 alpha)
- ZBTB41 (zinc finger and BTB domain containing 41)
- MAN1A2 (mannosidase alpha class 1A member 2)
- STAG2 (STAG2 cohesin complex component)
- VPS13A (vacuolar protein sorting 13 homolog A)
- USP8 (ubiquitin specific peptidase 8)
- MKLN1 (muskelin 1)
- KMT2C (lysine methyltransferase 2C)
- TRIP11 (thyroid hormone receptor interactor 11)
- TRPM7 (transient receptor potential cation channel subfamily M member 7)
- SECISBP2L (SECIS binding protein 2 like)
- CDKL5 (cyclin dependent kinase like 5)
- MIGA1 (mitoguardin 1)
- AFF4 (ALF transcription elongation factor 4)
- APC (APC regulator of Wnt signaling pathway)
- SLC35F5 (solute carrier family 35 member F5)
- NFAT5 (nuclear factor of activated T cells 5)
- THAP5 (THAP domain containing 5)
- SMAD2 (SMAD family member 2)
- DGKH (diacylglycerol kinase eta)
- CEP350 (centrosomal protein 350)
- DMXL1 (Dmx like 1)
- TMEM106B (transmembrane protein 106B)
- FRYL (FRY like transcription coactivator)
- AP000769
- SLC35A3 (solute carrier family 35 member A3)
- MON2 (MON2 regulator of endosome-to-Golgi trafficking)
- XRN1 (5'-3' exoribonuclease 1)
- RLIM (ring finger protein, LIM domain interacting)
- ERCC4 (ERCC excision repair 4, endonuclease catalytic subunit)
- RB1CC1 (RB1 inducible coiled-coil 1)
- UBE3A (ubiquitin protein ligase E3A)
- DDX6 (DEAD-box helicase 6)
- KPNA5 (karyopherin subunit alpha 5)
- GK5 (glycerol kinase 5)
- CHD9 (chromodomain helicase DNA binding protein 9)
- KANSL1L (KAT8 regulatory NSL complex subunit 1 like)
- MAP3K2 (mitogen-activated protein kinase kinase kinase 2)
- STAM2 (signal transducing adaptor molecule 2)
- ZNF148 (zinc finger protein 148)
- TBC1D8B (TBC1 domain family member 8B)
- XIAP (X-linked inhibitor of apoptosis)
- HYCC2 (hyccin PI4KA lipid kinase complex subunit 2)
- SNX13 (sorting nexin 13)
- RALGAPA1 (Ral GTPase activating protein catalytic subunit alpha 1)
- UBR1 (ubiquitin protein ligase E3 component n-recognin 1)
- ZFYVE16 (zinc finger FYVE-type containing 16)
- ASH1L (ASH1 like histone lysine methyltransferase)
- APPBP2 (amyloid beta precursor protein binding protein 2)
- TBL1XR1 (TBL1X/Y related 1)
- GCC2 (GRIP and coiled-coil domain containing 2)
- SMG1 (SMG1 nonsense mediated mRNA decay associated PI3K related kinase)
- MINDY2 (MINDY lysine 48 deubiquitinase 2)
- AGO3 (argonaute RISC catalytic component 3)
- BCLAF3 (BCLAF1 and THRAP3 family member 3)
- ATRX (ATRX chromatin remodeler)
- ZFX (zinc finger protein X-linked)
- BIRC6 (baculoviral IAP repeat containing 6)

Set: X-linked lymphoproliferative disease due to XIAP deficiency ORPHA:538934
